# endomitotic cell cycle (GO:0007113)

Organism: Drosophila melanogaster
Source: FlyEnrichr library GO Biological Process 2018
Set type: genes annotated to a Gene Ontology biological process

Genes (11):
- APC10 (Anaphase Promoting Complex subunit 10)
- Cdc23 (Cell division cycle 23)
- Cdc7 (Cdc7 kinase)
- Cks85A (Cyclin-dependent kinase subunit 85A)
- Dp (DP transcription factor)
- E2f2 (E2F transcription factor 2)
- geminin (geminin)
- mi (minus)
- PolE1 (DNA polymerase epsilon subunit 1)
- Rbf (Retinoblastoma-family protein)
- Skp2 (S-phase kinase-associated protein 2)
